Organism: Homo sapiens
Source: Probes & Drugs

Targets (4):
- DRD2 (dopamine receptor D2): cellular pActivity 5.64
- DRD1 (dopamine receptor D1): biochemical pActivity 4.94
- DRD3 (dopamine receptor D3): cellular pActivity 5.4
- DRD4 (dopamine receptor D4): cellular pActivity 6.6

Compound: PD217925
